Gene set: MP:0008037 abnormal T cell morphology
Species: Mus musculus
Database: Enrichr library MGI Mammalian Phenotype 2017
Set type: genes associated with a phenotype

Genes (30):
- Aire (autoimmune regulator)
- Jak3 (Janus kinase 3)
- Tcra (T cell receptor alpha chain)
- HLA-DQA1
- Cacybp (calcyclin binding protein)
- Cd3e (CD3 antigen, epsilon polypeptide)
- Sash3 (SAM and SH3 domain containing 3)
- Rag1 (recombination activating 1)
- Fasl (Fas ligand)
- Tcrb (T cell receptor beta chain)
- Bcl11b (B cell leukemia/lymphoma 11B)
- Ncaph2 (non-SMC condensin II complex, subunit H2)
- Cd274 (CD274 antigen)
- Dntt (deoxynucleotidyltransferase, terminal)
- Rag2 (recombination activating gene 2)
- Tgfb1 (transforming growth factor, beta 1)
- Lck (lck proto-oncogene, Src family tyrosine kinase)
- Ptprc (protein tyrosine phosphatase receptor type C)
- Fas (Fas cell surface death receptor)
- Skint1 (selection and upkeep of intraepithelial T cells 1)
- Ptpn22 (protein tyrosine phosphatase, non-receptor type 22 (lymphoid))
- Xrcc6 (X-ray repair cross complementing 6)
- Irf1 (interferon regulatory factor 1)
- Lat (linker for activation of T cells)
- Cd247 (CD247 antigen)
- Ccdc86 (coiled-coil domain containing 86)
- Dock2 (dedicator of cyto-kinesis 2)
- Ddit3 (DNA-damage inducible transcript 3)
- Il18 (interleukin 18)
- Mtor (mechanistic target of rapamycin kinase)
